Organism: Homo sapiens
Source: Rat Genome Database disease ontology annotations
Evidence codes: EXP inferred from experiment; IAGP association of genotype and phenotype; ISO sequence orthology; ISS sequence or structural similarity

Genes annotated directly (1):
- KCNA1 (potassium voltage-gated channel subfamily A member 1): EXP from CTD; IAGP from ClinVar; IAGP from OMIM; 13 more

Disease: episodic ataxia type 1
An episodic ataxia that is characterized by periodic ataxia and frequent myokymic discharges, and has material basis in autosomal dominant inheritance of mutation in the potassium channel gene KCNA1.
Identifier: DOID:0050989
Synonyms: AEM; AEMK; EA1; EAM; episodic ataxia with myokymia; hereditary paroxysmal ataxia with neuromyotonia
Parent terms: is a Myokymia; is a episodic ataxia
